Structure: telson
Species: Drosophila melanogaster
Database: Alliance of Genome Resources curated wild-type expression
Description: Dorsal portion of the eighth segment and all structures posterior to it (Pignoni et al., 1992).
Identifier: FBbt:00000033
Parent terms: is a anterior-posterior subdivision of organism; part of abdomen
Child terms with annotated genes: abdominal segment 9 (45); abdominal segment 10 (19); abdominal segment 11 (1); embryonic telson (11); larval telson (40); adult telson (18)

Genes expressed here (3):
- unc-119 (unc-119): (embryonic stage 17, RNA in situ) PMID:10858820; (embryonic stage 16, RNA in situ) PMID:10858820
- nau (nautilus): (embryonic stage 15, in situ reporter) PMID:1902570; (embryonic stage 15, immunohistochemistry) PMID:1902570; 6 more
- Ser (Serrate): (embryonic stage, RNA in situ) PMID:2125287

Further genes annotated to more specific terms (63):
18w, abd-A, Abd-B, al, ap, bab1, bab2, bbg, bnl, Btk, btl, cad, caup, Cdk1, ci, Cyp49a1, Decay, Dll, dpp, Dr, dsx, dve, Egfr, elav, en,
esg, eyg, Fhos, Gmap, Gr68a, gsb, gsb-n, hh, hid, hry, htl, ine, lncRNA:iab8, lz, MFS12, mir-iab-8, mthl1, mthl9, Myo31DF, Myo61F, NaCP60E, Ndg, Parp1, pit, prd,
ptc, puc, rpr, T48, tau, Ten-a, TfAP-2, tnc, toe, tsh, wg, Wnt2, y
